Organism: Homo sapiens
Source: Alliance of Genome Resources disease annotations
Further genes annotated only to more specific terms: 1121
Evidence codes: IAGP association of genotype and phenotype; IEA electronic annotation

Associated genes (5):
- APC (APC regulator of Wnt signaling pathway): implicated via orthology, IEA based on Apc (Dme), Apc2 (Dme)
- APC2 (APC regulator of Wnt signaling pathway 2): implicated via orthology, IEA based on Apc (Dme), Apc2 (Dme)
- CES1 (carboxylesterase 1): implicated, IAGP PMID:33586000
- HLTF (helicase like transcription factor): implicated via orthology, IEA based on RAD5 (Sce)
- SMAD4 (SMAD family member 4): implicated, IAGP PMID:25389115

Disease: gastrointestinal system cancer
An organ system cancer located in gastrointestinal tract that is manifested in organs of the gastrointestinal system.
Identifier: DOID:3119
Synonyms: cancer of digestive system; cancer of gastrointestinal tract; cancer of the digestive system; cancer of the gastrointestinal tract; digestive system cancer; digestive system cancers
Parent terms: is a organ system cancer; is a Gastrointestinal Neoplasms
Child terms with annotated genes: gastrointestinal carcinoma (2); pharynx cancer (73); hepatobiliary system cancer (615); gastroesophageal cancer (1); intestinal cancer (534); stomach cancer (253); esophageal cancer (167); oral cavity cancer (130); gastrointestinal lymphoma (1); gastrointestinal stromal tumor (16)
